# Taenia tecta, ventral part

Organism: Mus musculus (genes given as human orthologs)
Source: Harmonizome dataset Allen Brain Atlas Adult Mouse Brain Tissue Gene Expression Profiles
Set type: tissue
Association: gene-tissue associations by differential expression of gene across tissues
Measurement: gene expression by in situ hybridization

High expression (841):
HES1 GPR65 ACTL6A CS IRAG2 METTL5 EFNA4 PRG3 SLFNL1 FAM3C NFKB1 GFER SH3TC1 FTH1 TMEM181 SNAPC2 EMP1 ZFR SLC60A1 OR1I1 TIPE1 LAMA4 DPP4 CYCS ALDH3A1
UBE2K TENM4 GKN1 KLHL29 TMPRSS11F PCMTD1 CDH16 SULT2B1 RTN1 SLC25A21 LRRC63 RAB39B ATP10B RAPGEF6 CLEC7A RALA GALNT4 CCDC73 TEAD4 ZFP90 LIPT1 ASB7 ARL13A ISM1 KRT15
CCL5 MMP7 TNFAIP2 KCTD19 STRA13 CTTNBP2NL COX15 ACOT4 WDR37 NMT2 THAP7 SLC30A10 ATAD2 POLA1 GNPDA2 KCTD20 IL18 STOM MS4A3 MXD1 EPOR WNT7B ZNHIT2 ZIC5 TBX2
MS4A2 BRK1 LYZL4 KBTBD12 MTMR6 MAS1 SIGIRR MPDZ OR1Q1 ZBTB26 OTX1 PGLYRP3 GUF1 SVBP OR10W1 KNG1 CHST1 IL5 PTPRG QTGAL PCK1 NDST4 TCF15 ARMC8 OR10A2
XPC DERL3 UBR3 FBLN2 ZBED5 LDLRAD3 SIM1 FIRRM DYRK1A GABRR1 SNTA1 STEEP1 TBC1D8B NXPE4 CCDC27 TSPAN31 PPP1R12A OR1B1 CDK17 ARPC3 SLITRK4 CAPG NLRP3 FAM174C ENDOU
FBXO34 MARVELD1 FUCA2 FAM216A ACOT1 DPYS MAP3K10 C1D UBQLN4 NAB1 ORC5 SLC22A14 PXMP4 SLC13A2 REC114 SIRPB1 PPP1R21 NAGLU FZD10 TUSC2 VCPKMT FANCD2 OR1L6 GTF2H1 RAD51C
MMP21 PFKL IL5RA RASAL2 MKRN2OS MFAP3 C16orf95 HSH2D ANKRD1 ZNF14 FBXL19 ARID3B ABCC6 MED22 B3GAT1 CCNJ ARL14 UBE2G2 NR0B2 HOXA7 SOCS3 SLTM BAIAP2L2 CRTAC1 TOR1A
FUBP3 LYPD4 BTAF1 GPRC5A AZIN1 RTN4 ZNF729 PLEKHA2 UBE2D3 RNASE1 SAP18 APH1A OR4K1 HAS1 FTSJ3 NRROS SH3GLB2 SPATA22 NTNG2 PKP4 SNX4 TRAF1 WNT5B CCT6B GSTCD
CRMP1 TMEM9B LDLRAD4 EYA2 NLRP9 SEC61A2 RCVRN PSMA8 VSTM2B TBC1D14 PRDM4 TMEFF1 GAREM1 SALL1 HOMER2 C6orf62 RIOX2 MARCHF6 SSB PSTPIP1 AFM LRRC8D C5orf63 SMG5 HAS2
PRKCA C17orf58 ZNF638 LUC7L2 KANSL1L PRRC2B PDE4A OSBPL8 TATDN3 PTGS2 EIF4G3 GNB3 SPATA19 NUP93 LYZL1 GRIA3 LARGE2 COPS7A PTK6 CEP95 SETDB2 IKZF3 PNPLA5 GPAT2 UBL4A
NEUROG2 IL1R2 PI4K2B MED10 EVC MAP2K2 C1QTNF4 CDHR1 AHSG PIK3C2A XPNPEP1 FER1L5 AQP11 ANKRD34A ZC2HC1A RARB FMO2 TPP2 UGT2A1 FAM234B SIGLEC1 KIF26A FBXO48 NECTIN1 PRPH2
LRRC30 MED9 TANGO2 PAPSS1 CHD1L HNRNPR TMEM161B MBTPS2 ATP6V1E1 PON3 CLEC1A GNG4 CEBPE MATN2 RAB44 CHST9 OCIAD2 CNTROB GSTM1 XKR4 UXS1 FGFBP1 KANK3 NRTN EHMT1
SHC2 KTI12 CD4 ATPAF2 PDSS2 CINP BTBD16 ARPC1A UBA7 CNGB3 CNIH2 TAFA2 CDH9 PRR15L NEMP2 PUS10 LANCL2 TSHR PRICKLE2 DNAH7 ERICH3 HSCB FITM1 FABP4 WBP1
MMACHC ARPC2 ABR RASA2 CXCL2 CAP1 TSLIG3B STARD5 CDC42SE1 TBC1D10C TMEM217 CGRRF1 NSUN6 FAM13C YBX1 GKN2 FGF8 ADD2 CLRN1 IL34 C1orf162 NUMBL TAS2R10 BMP8A RBM7
GJB4 VAV1 TUBGCP4 CPNE3 HDGFL2 TMEM221 PIN4 NOXRED1 DNAJB11 INHBA NEGR1 ALG14 PRRT4 RPP40 MPLKIP OCEL1 SLC13A5 SUSD5 SHC4 GDPD3 AQR SQOR FAM81A ANKRD28 CXXC1
SIX6 TRIML1 BSDC1 GPR35 NECAB3 AP1M2 ERC2 PGAM1 RALGPS1 NVL ZSCAN12 GNAI1 TMEM61 GRB2 ZDHHC13 SBNO1 COG3 ANGPTL4 OPTC ENTPD8 PHF13 TMC1 BARD1 ATP5PD P2RY10
METTL9 WNT8A ZNF182 RSL24D1 TAS2R31 IL17B SERPINE1 LRRN4 PDCD4 RNF183 PRNP CGREF1 AQP8 PRORP LOC646862 PWP1 IDH3A TRA2A MCM2 TEDC1 GRIN1 ZKSCAN5 ARSJ PTX4 ZNF365
RASL10A NAB2 ADGRB1 SERPINA12 CD22 FBXL14 DAPP1 CBL R3HDM1 KAZN EMC2 PLAC1 PRKCG IGSF21 SOX30 RBM18 FCHO1 FILIP1 ST8SIA5 UNC13B AMBP REG1A HUS1 C1orf35 PELI1
MED13L IPO13 LRRC2 C1QTNF3 LGR6 TRAT1 LYPD3 SLC2A8 SLC9B1 LY9 GSTK1 ROM1 CREG2 RAB7A SLC25A14 SPEG PCGF6 DLGAP2 ACTG1 GALC SZRD1 NPC1L1 DUSP2 CACNA2D1 DPP3
POLB CPSF1 ABI1 PDE4DIP PALM3 TFCP2 RFX3 SEC63 FNDC3B IGDCC3 FTMT SIPA1L1 DOCK3 HSPA1L FABP6 PABPC4L RAMP1 HOOK1 PPARA CCDC8 TOX3 KIRREL2 MEI4 PDGFC IL36R
SLC5A11 GDF15 CLEC10A MTAP C3orf18 RAB12 ZFYVE26 TBK1 AMPD1 FIS1 ZNF436 TCEA3 FOXR2 PIK3R2 EOMES SUPT6H C16orf96 DLG3 HADH ZDHHC11 PLEKHM3 SLC35D4 TIAM1 ITGAV SECTM1
PPIL1 ZNF513 ACAP2 ADAMTS18 TEX22 MRPS23 YPEL1 PIN1 SLC45A2 CD19 CHN1 DDN COL4A2 LRIT1 ALDH1L2 H3C15 WBP2NL IL1RAPL1 CASR TNR SLC13A1 PCDHA2 GTPBP2 FILIP1L RPRD1A
LOC102288414 CACNA2D4 ATP6V0A2 IPO5 HCN3 C4orf17 C11orf91 EXT2 LLGL2 SLC9A9 PTP4A1 VSIG2 C20orf141 CEP295 TADA1 AFG2A TMEM132D RNPS1 SLITRK1 APOF DUSP14 CXCR2 MS4A7 CFAP300 TMEM240
DHFR PCDHA13 PPP1R1A THOP1 POLR2D EPPIN TRIM9 SLC5A12 ETF1 RCE1 A3GALT2 LYG2 ZNF778 KIAA0040 RER1 LZTR1 CPNE5 HSD3B1 PCID2 TBPL1 DLX4 TMEM40 OIP5 CNOT6L TESC
SYDE2 RASGEF1B CRYZ MAFF NHP2 SNX7 COL5A2 CLDN19 CHAF1A C19orf53 EMG1 GRAMD2A FANCB NPHS2 LRRC40 B3GALT2 TFPI2 ACYP1 PDE6C ABHD15 CIMAP1C YTHDF2 FGL2 FIGLA SPMIP9
EIF6 RTL3 CSGALNACT1 FHL2 XDH SLC6A6 EPN2 SYCN TBX4 HAO2 USB1 GNL1 FAM91A1 BTNL2 ARHGAP32 GUCY1A1 JAML FEZ1 CABIN1 SSUH2 CCNYL1 PCDHB5 LYRM2 ORAI2 HTATIP2
GRIN2B RHAG CYP26A1 PTX3 GCNT1 GAS2L1 SHANK2 OR7C1 UGT2B17 TNKS2 RPL7L1 ARHGEF28 SLC6A13 BMP2K DNAL4 NEU2 STOX1 PPP1R3B ARK2C ZNF469 USP21 CD247 OR10S1 DCTN3 PRKAG2
RAB5A TTLL1 WNT2 FOSL2 STX2 AGBL3 EIF2S1 DYRK1B LRRC66 RAPSN TICAM1 NELL2 BCR STARD8 TBCB EMC3 SERPINB2 NIPA2 CA7 USF3 TRAPPC2 RANBP17 TMEM184B MRPL40 MAT2B
CETN3 WDR25 SETBP1 ABHD2 PPM1E DPPA4 SLC67A2 NR0B1 SYTL4 HTR2A BRWD3 DRD1 TRANK1 C5orf46 OR13J1 CD79A ATR KAT2A UBL5 IGBP1 NQO1 TRERF1 RMDN3 LOC152586 STX7
RABGAP1 GOLGA4 ABCG2 DDR2 LRATD1 PIERCE1 DNAJB9 DXO TRIM40 SH2D6 PTPN20 PCP4 SLC38A11 NAV1 CSNK2A1 CRISP2 PLPPR4 NCOR1 FJX1 CXCL10 C11orf24 RNF224 TRPS1 ZNF43 SORL1
HSD3B7 ZFP2 CPA6 MRPL41 APOBEC4 HEATR1 PCDHGC5 GINS1 KLF11 SRR IVNS1ABP SLC12A1 PRPSAP1 METTL23 TNFAIP3 ABHD12 KRAS TOMM6 ZIC3 MRPL32 B4GALNT2 SERPINA5 GSE1 ZNF775 ZSCAN20
EIF5B RETN CHIA MYO1G PLAC8L1 RGS9BP BBIP1 ACTB KDM8 PRND GBA2 STEAP1 PIGN SEMA3G VHL PLEKHG5 FAM162B NAPA ACTR2 ZC2HC1B S100A5 TLL2 PTPN1 PCSK2 FRZB
SYT5 GNG7 PTPRH DNAJC10 RAB22A JMJD8 NARS2 CAMK2D PTN NATD1 MAN1C1 PCBD2 TMEM17 SIRT7 SLC15A5 GGT6 LTO1 IQCE B4GALT3 STRA8 CLCA1 NDUFC2 BOLA1 MYOZ1 ANKRD11
PITPNM2 SLC2A12 GREM2 TTC9B SIT1 IRF4 ITGB3BP STEAP3 PPP1CA DYNLL1 MEFV ASIC3 RIMS4 CFAP68 MAP3K14 DAB1

Low expression (739):
RPGRIP1L, TRMT10B, POGLUT1, BDH2, TNS3, ITPRID1, ITPR2, NUMA1, NSL1, SLC11A1, GLB1, ZHX3, R3HDML, POLI, KREMEN2, TRIM72, CYTL1, PEPD, OFD1, TMED1, ELOVL2, IFITM5, RDM1, COP1, SPC24,
UNC119B, UNCX, SLAIN1, SPA17, CCDC82, DPPA5, PRAM1, CFAP52, SFXN4, SIAE, MINAR2, IL12B, KCNG4, MRM1, WDR59, CLASP1, SLC7A10, RAB8A, LEPR, PARD6A, ALKBH2, METTL24, PTPMT1, PDCD2, MYLK3,
PARD3B, OTX2, ZNF326, RIMKLB, DCPS, ANKS1A, LTBP3, GUCA2A, WDR89, IDO1, ECI2, CDKN1B, FAM228B, EPHA1, CDNF, PDILT, FAM149A, TRIOBP, CRIPT, TMC3, CLDN14, WTAP, EMB, HGD, SLC22A8,
ELOVL1, CDH22, PGM3, NUDT5, RPL27, NFIC, SNX27, NAA50, SPG7, SCEL, LIPT2, MED12, CEP55, NRN1L, KIF6, TSSK3, RGCC, PMEL, AGTR2, INPP5D, SH2B2, GAREM2, TATDN2, PSMF1, THAP12,
TIMP4, ARSK, NADK2, C2CD4A, TMEM263, SLC16A1, PLCD1, APAF1, NQO2, OPTN, CLEC6A, CREBRF, AEN, SLC35A4, LOXL2, EGFLAM, CD55, MRPL22, NREP, KCTD18, CHCHD7, TRAPPC4, PRIMPOL, MME, PNPLA7,
RORA, FNTB, HSPA12B, DENND1B, P2RX4, CDH20, ACOX2, TBC1D31, SH2D3C, RCBTB1, TEN1, TIPARP, AIFM2, RAB9B, SP1, RBMS3, ZCCHC2, UBAP1, MAP3K6, AKAP12, FDXACB1, JAG1, FZD7, ACKR3, NHEJ1,
KLHDC10, KAT14, ACACA, DAP3, SSTR5, MPC1, CBLN1, TAF1C, AP1S2, ABCC2, EML3, CCDC13, PALLD, MVB12B, PTCHD3, RGS16, DUSP12, ST6GALNAC3, CLCN6, STYK1, IL10RA, MYRF, TMEM177, ARAP3, SMG6,
UTP14C, PFKFB1, UGDH, FAM107B, ANKIB1, PTTG1, PAXBP1, BCAM, TKFC, RIGI, ZNHIT6, PHLDB2, ALS2CL, ESRRB, LYSET, VAV2, DGCR2, NINJ1, SFTPD, ANKK1, LRRC75B, CYP8B1, SRGAP2, FZD9, HDDC3,
TAB1, ARHGEF40, STARD6, PRR5L, EHMT2, MEX3A, NAT2, PIM3, TANGO6, RNF212, TGM5, EAF1, ATG2A, RGS10, TYW5, ATIC, COPRS, UNC13C, KCNJ12, PHKG1, COLGALT2, CABLES1, SLC10A6, ANGPTL1, C1orf52,
URB2, PAX4, GALR2, BIRC7, PLEKHA8, SOCS4, BST1, SFXN5, ANKRD16, GSS, PGCKA1, DTX3L, CCL28, CISD3, WWTR1, PKLR, SPATS2L, MED20, TMEM120A, DNAJC12, MYO6, SLC35G2, KCNJ14, COLGALT1, HK2,
TRIM29, GOLIM4, MID1IP1, UBXN7, ETFRF1, PIGZ, MTSS2, TCAIM, PRSS36, ACLY, RNASE6, BCL2L14, DDX51, CENPL, POLR3K, KATNIP, ANK1, FNBP4, IL6ST, RAD1, CYP4A22, GANC, CHST3, RNF207, POLA2,
NUDT13, DMRTA1, B3GALNT2, TRIM17, ATE1, SPATC1, EPHB2, CXCR6, KIZ, DIS3, FGF1, POLR1C, PRSS35, TRIM16, AMIGO3, RHOBTB1, GSKIP, PIWIL4, F2R, USP40, C2CD3, ANXA10, CSTB, TSC1, KLRD1,
UTP11, AHRR, MAP7D2, OCLN, CHRAC1, TERF2IP, FGGY, MGAT2, TSC22D4, ATP13A5, MRPS10, FLT4, CCL20, MTERF1, TCAP, ECHS1, ARPC5L, SAMD11, ASB1, CRAMP1, TMEM11, PROX2, APLN, FASTKD1, PTPDC1,
LSAMP, ANKRD55, SAXO6, GPLD1, FAM167B, LXN, GNAT3, CAVIN1, GGCT, CRYBB1, NAP1L4, ITPRIP, CLK1, CFDP1, HIPK4, TNS2, DRG2, HERC6, PHF1, MAEA, GSAP, PLCB4, CWF19L2, TAOK2, CEACAM1,
GTF2A1L, CFAP157, ZMAT1, DAP, MRGPRF, IQCF5, HOATZ, APBA1, USP5, GSTO1, FOXJ1, SRP19, CSGALNACT2, MET, PLCXD2, ZCCHC7, TMEM43, ADAP2, TRMT112, DBP, ADIPOR2, RGS17, TYW1, PCDHB3, LUZP2,
PAPOLB, DIXDC1, MRPL54, NAIF1, NDUFB7, RGL2, ERAL1, IL20RA, FGFR3, VARS2, FAM89A, SALL2, TRIM59, HEATR5B, TTI2, TPMT, UBFD1, TRPM8, B3GAT3, CCDC85A, GSX2, ZNHIT1, INPP5E, CDCP2, NSMCE3,
HMGCLL1, TRPV6, TRIM56, FCRL1, SLC1A6, GTPBP8, LNPK, DHTKD1, RAD21, TMEM208, MAN2A1, ANGPTL6, MYO7A, PITX2, SORD, ACTL7A, DTL, DNPEP, GEMIN7, TXNDC8, PDCD11, CYP2J2, NOTUM, GRB10, CECR2,
GJD2, CAPN2, ALDOC, GLP2R, EPM2A, SLC24A5, HCCS, ADAMTS10, EPPK1, FLII, CFAP57, MYADML2, TECTA, SMC2, IL9R, CD93, PKIB, INTS3, CYP39A1, FBN2, SPAG9, IL12A, IL4R, CELSR1, MAB21L1,
ZAR1, RIMKLA, CYBC1, SQLE, FES, CEP15, PCDHB8, LY86, EIF2AK4, IWS1, RSAD2, PGP, RALGDS, RTEL1, GHSR, KCNJ8, TIMM8B, TTC21A, NUDT12, CAMSAP3, PRAG1, CHRNA1, ATMIN, SPAG8, KHNYN,
LAMA1, ATP2A3, GCGR, PCDHGC4, SLC2A2, SLC16A12, WDFY2, USP10, CRX, XIAP, CCSER1, EGFL8, EID1, ALPL, NEURL3, ST8SIA6, PLCB2, PLEKHS1, ITGA6, FAN1, ITPKB, BANF2, PHLDB1, SIN3A, WASHC3,
SLC19A3, PPARD, CPA2, ENPP6, EPHB3, ZNF8, TRMT2B, RPS4Y1, MTUS1, RIPK1, SLC6A16, CROT, NUPR2, CTSB, OGG1, TRIM71, RDX, STARD10, IRX3, LY75, ACSM5, HAL, CD209, LAMB3, PHOX2B,
SLC30A5, RAMP3, SPATA4, CHIT1, DLGAP5, TAF4B, PCNP, IL7R, PNMA5, UBE2W, FAM78A, KCNJ1, ALDH1A1, PHGDH, XKR6, NSG1, WDR44, TCP11L1, HDHD3, EXOC1, TNNI1, NAF1, CLCN5, TIPRL, NEK4,
TSGA10IP, STC2, ABTB2, DNALI1, DGKK, ACADL, SIX5, RPS6, NUDT17, RLN3, MAP1B, FSTL3, HUS1B, ORC2, AMDHD1, DPEP2, MFAP4, STK25, PALM2AKAP2, SEPTIN9, PTH1R, HTRA2, DIPK1A, MYBL2, SELE,
AMY2B, POU3F2, SCIN, PDCL, LGMN, CHPF, DVL3, ELOA, KCNMB2, M6PR, GPC5, ASPH, ABCG8, DIAPH3, PIDD1, CYSRT1, OARD1, MYO1H, PEX2, PDIA4, DCAKD, FADS3, GARRE1, CTNNA1, PPP1R14A,
PXMP2, ZCWPW2, C2CD2, STK39, PKP2, THOC2, PLA2G2E, SAXO4, ADPRHL1, TBL1X, GPKOW, JMJD6, UFD1, ACER2, ADGRE5, PIEZO1, FMC1, C1QTNF12, PLXNA1, COL15A1, INSR, PPP2R1B, PIK3R3, SLC9A7, SLITRK6,
BTBD9, TIMM8A, UCP3, EDNRA, HUWE1, ITIH3, LRRK1, EIF1B, PTPRB, OR51B6, FZD5, LAMP3, OCRL, SAMD15, TRAM1L1, EIF2S3, GMPR2, OLA1, LRRCC1, KRT18, SPIRE2, KCNRG, GSDMD, SLC25A33, ZMAT2,
GALK2, VCAM1, POFUT1, CFAP100, SACM1L, FLNB, CLDND1, NOL6, PEMT, TBC1D1, CNNM3, BRAT1, MIS18BP1, PATL1, ARTN, SLC13A4, TSPYL4, PTGES3, SACK1G, HMX3, DNAH12, NSRP1, NARS1, STK38L, AMPD2,
CCBE1, FGFBP3, HHIPL2, A1BG, SLC24A1, HPD, NELFB, CKAP2, GSDME, MSN, SNCG, RHOJ, STAG3, PAQR5, SLC9D1, DSG3, SVIL, RARRES1, NFE2L3, HES6, ADTRP, GPR174, RPL26, ASPG, BTBD2,
ST6GALNAC1, TULP1, KRT8, SPINK5, RIC1, ALDH5A1, MRAP2, LPP, AMTN, MARF1, HSP90B1, YBEY, PGK1, TNKS, CDCA4, OR7A17, ADCY7, ARID1A, UACA, ZNF260, APEX1, KDELR2, ADAMTS4, CDH1, ONECUT2,
FOLR1, PEG3, PMS1, EDA2R, CCNA2, MICU2, NPRL3, GPN1, ALG2, ADGRG3, SEPTIN3, CCDC70, COPS9, TXNRD1
